microRNA set: GOLGA1
Species: Homo sapiens
Database: miEAA, NPInter mature

microRNAs (45):
hsa-miR-493-3p, hsa-miR-145-3p, hsa-miR-582-3p, hsa-miR-30b-3p, hsa-miR-6504-3p, hsa-miR-5195-3p, hsa-miR-592, hsa-miR-92a-1-5p, hsa-miR-1912-3p, hsa-miR-129-2-3p, hsa-miR-363-5p, hsa-miR-3064-3p, hsa-miR-4276, hsa-miR-548d-3p, hsa-miR-92b-3p, hsa-miR-495-3p, hsa-miR-9-5p, hsa-miR-200c-3p, hsa-miR-20a-3p, hsa-miR-149-3p, hsa-miR-16-1-3p, hsa-miR-142-3p, hsa-miR-200b-3p, hsa-miR-509-3p, hsa-miR-129-5p,
hsa-miR-17-3p, hsa-miR-195-3p, hsa-miR-217-5p, hsa-miR-6807-3p, hsa-miR-509-3-5p, hsa-miR-30e-3p, hsa-miR-367-3p, hsa-miR-30c-1-3p, hsa-miR-323b-3p, hsa-miR-30a-3p, hsa-miR-212-5p, hsa-miR-25-3p, hsa-miR-5688, hsa-miR-374c-5p, hsa-miR-935, hsa-miR-30d-3p, hsa-miR-429, hsa-miR-33a-3p, hsa-miR-182-3p, hsa-miR-34c-5p
